microRNA set: HDAC4
Species: Gallus gallus
Database: miEAA, miRTarBase mature

microRNAs (1):
- gga-miR-365-3p
